Organism: Homo sapiens
Source: Enrichr library Enrichr Users Contributed Lists 2020
Set type: gene lists contributed by users
Resource: https://maayanlab.cloud/Enrichr

Genes (116):
LRRC2, CRYBG3, SYNE1, AP1S3, MUC16, OBSCN, NEB, NRIP1, ATP2C2, WDR11, OR6N1, SHARPIN, STARD9, DNAH11, MGAM, DNAH10, TRAP1, TP53I13, DNAH17, TTN, ABCA7, FAT4, PTGER2, WDR36, ESR2,
CFAP57, DSG2, TAF1C, RANBP6, BRCA2, DCHS1, NXPE2, HSPG2, FANCD2OS, FCN2, ALMS1, AFM, ERCC4, CD33, SLC26A1, ADGRV1, PDIA2, BCL9, COL6A3, PLEKHH1, DCHS2, ANKK1, MYO1A, SACS, NUDT8,
TACC2, OTOG, FSIP2, CYP4V2, CD226, NDOR1, LRTM3, NOTCH1, KIAA1549, OTOGL, SLC15A5, EPPK1, DNAH7, DST, TGM4, PABPC4L, CUBN, DSEL, MROH9, ARFGEF3, ARHGAP8, NWD1, MYLK4, OBP2A, RP1L1,
CCDC127, AOAH, MC1R, ANKRD53, ATP13A5, MAST4, CSPG5, SORL1, SCNN1G, BPIFB3, HECTD4, OR5J2, TRAF3IP2, DNAH6, HMGXB3, OBP2B, SDK2, GPRC5B, MALRD1, SIGLEC6, SLX4, ABCA4, CCDC180, SFSWAP, FBN2,
CAD, DNAH8, ABCB6, DISP2, ZBP1, RIC3, EPHA8, PADI2, FCN1, CHAC2, KCNE2, L3MBTL3, RET, AADACL4, APOB, CSGALNACT1

Gene list: CHD associated genes
